Organism: Danio rerio
Source: ZFIN single-gene phenotypes, by affected structure or process
Aspect: molecular function

Genes whose perturbation gives this phenotype (2):
- gnptab (N-acetylglucosamine-1-phosphate transferase subunits alpha and beta): (decreased process quality) WT + MO2-gnptab ZDB-PUB-130708-62
- vps11 (VPS11 core subunit of CORVET and HOPS complexes): (increased process quality) vps11<w66/w66> ZDB-PUB-130708-44

Further genes annotated to more specific terms (6):
- caiap (CARD- and ANK-containing Inflammasome Adaptor Protein)
- spint1a
- cenph (centromere protein H)
- gbp4 (guanylate binding protein 4)
- pycard (PYD and CARD domain containing)
- rb1 (retinoblastoma 1)

Phenotype: cysteine-type peptidase activity
Catalysis of the hydrolysis of peptide bonds in a polypeptide chain by a mechanism in which the sulfhydryl group of a cysteine residue at the active center acts as a nucleophile.
Identifier: GO:0008234
Parent terms: is a peptidase activity
Child terms with annotated genes: cysteine-type endopeptidase activity (6)
